Organism: Mus musculus
Source: TFLink, small-scale evidence

Targets (4):
- Nanos2 (nanos C2HC-type zinc finger 2): inferred by curator [TRRUST]; PMID 29087512, 25957166
- Ccl5 (C-C motif chemokine ligand 5): inferred by curator [TRRUST]; PMID 29087512, 25957166
- Nos2 (nitric oxide synthase 2, inducible): inferred by curator [TRRUST]; PMID 29087512, 25957166
- Tnf (tumor necrosis factor): inferred by curator [TRRUST]; PMID 29087512, 25957166

Transcription factor: Batf2 (basic leucine zipper transcription factor, ATF-like 2)
